GO term: branched-chain amino acid metabolic process
Species: Candida albicans SC5314
Database: Gene Ontology annotations
Description: The chemical reactions and pathways involving amino acids containing a branched carbon skeleton, comprising isoleucine, leucine and valine.
Identifier: GO:0009081
Synonyms: branched chain family amino acid metabolism
Parent terms: is a amino acid metabolic process; is a carboxylic acid metabolic process
Child terms with annotated genes: L-leucine metabolic process (5); branched-chain amino acid biosynthetic process (9); branched-chain amino acid catabolic process (4)
Aspect: biological process
Evidence codes: IEA electronic annotation

Genes annotated directly (2):
- BAT21 (branched-chain-amino-acid transaminase): acts upstream of or within, IEA
- BAT22 (Bat22p): acts upstream of or within, IEA

Further genes annotated to more specific terms (11):
- LEU4 (2-isopropylmalate synthase)
- ALD6 (Ald6p)
- ILV3 (dihydroxy-acid dehydratase)
- EHD3 (mitochondrial 37S ribosomal protein mS47)
- HPD1 (Hpd1p)
- ILV2 (acetolactate synthase catalytic subunit)
- LEU42 (Leu42p)
- ILV1 (threonine ammonia-lyase)
- ILV5 (ketol-acid reductoisomerase)
- ILV6 (acetolactate synthase regulatory subunit)
- LEU2 (3-isopropylmalate dehydrogenase)
